# PMC2911501__F3

Organism: Homo sapiens
Source: Harmonizome dataset PFOCR Pathway Figure Associations 2023
Set type: pathway

PTEN-regulated signaling pathway (Pathway Figure Optical Character Recognition, )

Genes (8):
- BAD (BCL2 associated agonist of cell death)
- BAX (BCL2 associated X, apoptosis regulator)
- EIF4E (eukaryotic translation initiation factor 4E)
- MTOR (mechanistic target of rapamycin kinase)
- PDK1 (pyruvate dehydrogenase kinase 1)
- PTEN (phosphatase and tensin homolog)
- TSC1 (TSC complex subunit 1)
- TSC2 (TSC complex subunit 2)

Study: PMC2911501
Link: https://pfocr.wikipathways.org/figures/PMC2911501__F3.html
